Gata5
Mus musculus, miEAA, miRTarBase mature

microRNAs (12):
mmu-miR-1194, mmu-miR-1195, mmu-miR-1928, mmu-miR-201-5p, mmu-miR-221-3p, mmu-miR-222-3p, mmu-miR-298-5p, mmu-miR-3089-5p, mmu-miR-376c-3p, mmu-miR-665-3p, mmu-miR-709, mmu-miR-804
